site of DNA damage
Sus scrofa, Gene Ontology annotations

A region of a chromosome at which DNA damage has occurred. DNA damage signaling and repair proteins accumulate at the lesion to respond to the damage and repair the DNA to form a continuous DNA helix.

Identifier: GO:0090734
Parent terms: is a cellular anatomical structure; part of chromosome
Child terms with annotated genes: site of double-strand break (77)
Aspect: cellular component
Evidence codes: IBA biological aspect of ancestor; IEA electronic annotation

Genes annotated directly (2):
- TRAIP (TRAF interacting protein): is active in, IBA | located in, IEA
- OARD1 (O-acyl-ADP-ribose deacylase 1): is active in, IBA | located in, IEA

Genes annotated directly: located in, IEA (18):
RPA1, HROB, XRCC5, REV1, PARP9, ADPRS, UBQLN4, CUL5, H2AX, WDR76, EXD2, RFWD3, PARP2, HPF1, CBX1, ZMYND8, NKX3-1, APLF

Genes annotated directly: is active in, IEA (17):
ATR, DDB2, ERCC8, FIRRM, HELQ, MAD2L2, MMS22L, PARP1, POLK, POLQ, RBX1, REV3L, SIRT6, SPINDOC, TOPBP1, UVSSA, XRCC1

Further genes annotated to more specific terms (67):
- LMNA (lamin A/C)
- PELI1 (pellino E3 ubiquitin protein ligase 1)
- TP53BP1 (tumor protein p53 binding protein 1)
- RAD54B (RAD54 homolog B)
- A0A287BQB1
- PAXX (PAXX non-homologous end joining factor)
- RPA3 (replication protein A3)
- TIMELESS (timeless circadian regulator)
- CGAS (cyclic GMP-AMP synthase)
- SLF1 (SMC5-SMC6 complex localization factor 1)
- BRCA2 (BRCA2 DNA repair associated)
- CHD1L (chromodomain helicase DNA binding protein 1 like)
- UFL1 (UFM1 specific ligase 1)
- WAS (WASP actin nucleation promoting factor)
- ZGRF1 (zinc finger GRF-type containing 1)
- DMC1 (DNA meiotic recombinase 1)
- STK38 (serine/threonine kinase 38)
- SIRT7 (sirtuin 7)
- BRD9 (bromodomain containing 9)
- SHLD2 (shieldin complex subunit 2)
- SAMHD1 (SAM and HD domain containing deoxynucleoside triphosphate triphosphohydrolase 1)
- SMARCA5 (SWI/SNF related, matrix associated, actin dependent regulator of chromatin, subfamily a, member 5)
- RBBP8 (RB binding protein 8, endonuclease)
- PRPF19 (pre-mRNA processing factor 19)
- ASF1A (anti-silencing function 1A histone chaperone)
- HTATSF1 (HIV-1 Tat specific factor 1)
- RHNO1 (RAD9-HUS1-RAD1 interacting nuclear orphan 1)
- SMC6 (structural maintenance of chromosomes 6)
- HUS1 (HUS1 checkpoint clamp component)
- TONSL (tonsoku like, DNA repair protein)
- POLL (DNA polymerase lambda)
- SHLD1 (shieldin complex subunit 1)
- MDC1 (mediator of DNA damage checkpoint 1)
- RIF1 (replication timing regulatory factor 1)
- HELB (DNA helicase B)
- RNF138 (ring finger protein 138)
- RNF169 (ring finger protein 169)
- SLF2 (SMC5-SMC6 complex localization factor 2)
- UIMC1 (ubiquitin interaction motif containing 1)
- MBTD1 (mbt domain containing 1)
- PNKP (polynucleotide kinase 3'-phosphatase)
- NABP2 (nucleic acid binding protein 2)
- RAD50 (RAD50 double strand break repair protein)
- HELLS (helicase, lymphoid specific)
- SMCHD1 (structural maintenance of chromosomes flexible hinge domain containing 1)
- SMARCAD1 (SWI/SNF-related, matrix-associated actin-dependent regulator of chromatin, subfamily a, containing DEAD/H box 1)
- INTS3 (integrator complex subunit 3)
- ATM (ATM serine/threonine kinase)
- SMARCAL1 (SWI/SNF related, matrix associated, actin dependent regulator of chromatin, subfamily a like 1)
- NABP1 (nucleic acid binding protein 1)
- SHLD3 (shieldin complex subunit 3)
- PHF1 (PHD finger protein 1)
- ZBTB7A (zinc finger and BTB domain containing 7A)
- ATF2 (activating transcription factor 2)
- CNTD1 (cyclin N-terminal domain containing 1)
- PARP3 (poly(ADP-ribose) polymerase family member 3)
- POLH (DNA polymerase eta)
- RNF8 (ring finger protein 8)
- RAD54L (RAD54 like)
- RPA2 (replication protein A2)
- WRAP53 (WD repeat containing antisense to TP53)
- KAT5 (lysine acetyltransferase 5)
- A0A8D0NER3
- MRE11 (MRE11 homolog, double strand break repair nuclease)
- VCP (valosin containing protein)
- NHEJ1 (non-homologous end joining factor 1)
- WDR70 (WD repeat domain 70)
